Organism: Mus musculus
Source: MSigDB 2026.2.Mm, Mammalian Phenotype Ontology

Members (19):
Ikzf1, Cyrib, Btnl1, Il2rg, Btnl6, Il15, Il15ra, B2m, Ptprc, Abcb1a, Ccl25, Ccr10, Lck, Cd247, Gpr18, Pigr, Rc3h1, Ccr9, Ccr6

Set: MP_ABNORMAL_INTRAEPITHELIAL_T_CELL_NUMBER
reduced number of T cell present in columnar epithelia such as in the gastrointestinal tract; intraepithelial T cells often have distinct developmental pathways and activation requirements
Exact source: MP:0008895
